Gene set: Gossypol
Species: Homo sapiens
Database: Enrichr library IDG Drug Targets 2022
Set type: protein targets of a drug or compound
Resource: https://drugcentral.org/

Genes (13):
AKR1B1, BCL2, BCL2L1, BCL2L2, ESR1, KIF11, LDHA, LDHB, MCL1, MDH1, MDH2, MPG, SLC2A1
